signal transduction
Gallus gallus, Gene Ontology annotations

The cellular process in which a signal is conveyed to trigger a change in the activity or state of a cell. Signal transduction begins with reception of a signal (e.g. a ligand binding to a receptor or receptor activation by a stimulus such as light), or for signal transduction in the absence of ligand, signal-withdrawal or the activity of a constitutively active receptor. Signal transduction ends with regulation of a downstream cellular process, e.g. regulation of transcription or regulation of a metabolic process. Signal transduction covers signaling from receptors located on the surface of the cell and signaling via molecules located within the cell. For signaling between cells, signal transduction is restricted to events at and within the receiving cell.

Identifier: GO:0007165
Parent terms: is a cellular process; is a regulation of cellular process; part of cell communication; part of signaling; part of cellular response to stimulus
Child terms with annotated genes: immune response-regulating signaling pathway (198); cell surface receptor signaling pathway (1104); G protein-coupled receptor signaling pathway (783); serotonin receptor signaling pathway (4); phototransduction (21); hormone-mediated signaling pathway (83); carbohydrate mediated signaling (2); signal transduction involved in regulation of gene expression (3); neuronal signal transduction (2); intracellular signal transduction (988); signal transduction in absence of ligand (12); bile acid signaling pathway (2); lipoprotein particle mediated signaling (3); sphingolipid mediated signaling pathway (8); apoptotic signaling pathway (128); necroptotic signaling pathway (5); postsynaptic signal transduction (30); granzyme-mediated programmed cell death signaling pathway (5); ligand-gated ion channel signaling pathway (16)
Aspect: biological process
Further genes annotated only to more specific terms: 1744
Evidence codes: IBA biological aspect of ancestor; IDA direct assay; IEA electronic annotation; IMP mutant phenotype; ISA sequence alignment; ISS sequence or structural similarity; TAS traceable author statement

Genes annotated directly (9):
- CHRNA7 (cholinergic receptor nicotinic alpha 7 subunit): involved in, ISS PMID:8145738
- GATA3 (GATA binding protein 3): involved in, ISS; IEA
- JAK2 (Janus kinase 2): involved in, IEA; ISS
- RACK1 (receptor for activated C kinase 1): involved in, TAS PMID:2499885
- SHH (sonic hedgehog): involved in, IMP PMID:10976986
- STAM2 (signal transducing adaptor molecule 2): involved in, IDA PMID:9694904; IBA
- TGFB2 (transforming growth factor beta 2): involved in, ISS; ISA PMID:10401723
- TOLLIP (toll interacting protein): involved in, IEA; ISA PMID:12814703
- WNT11 (Wnt family member 11): involved in, ISS; IEA

Genes annotated directly: involved in, IEA (989):
A0A1L1RLD5, A0A3Q2TUG5, A0A3Q2TX29, A0A3Q2UBU9, A0A8V0WZT1, A0A8V0X0G8, A0A8V0X0K4, A0A8V0X0L0, A0A8V0X0S9, A0A8V0X186, A0A8V0X203, A0A8V0X226, A0A8V0X261, A0A8V0X282, A0A8V0X2A0, A0A8V0X2C2, A0A8V0X2F5, A0A8V0X2H5, A0A8V0X2M6, A0A8V0X2Q0, A0A8V0X2T0, A0A8V0X2W5, A0A8V0X303, A0A8V0X312, A0A8V0X3A8,
A0A8V0X3C6, A0A8V0X3E5, A0A8V0X3H0, A0A8V0X3I4, A0A8V0X3I9, A0A8V0X3J1, A0A8V0X3J4, A0A8V0X3J8, A0A8V0X3U3, A0A8V0X403, A0A8V0X4V3, A0A8V0X4W0, A0A8V0X4Y6, A0A8V0X4Z3, A0A8V0X4Z5, A0A8V0X516, A0A8V0X554, A0A8V0X582, A0A8V0X595, A0A8V0X5E3, A0A8V0X5J0, A0A8V0X5P0, A0A8V0X5R0, A0A8V0X5S2, A0A8V0X5S6,
A0A8V0X5V2, A0A8V0X5W8, A0A8V0X659, A0A8V0X661, A0A8V0X6A6, A0A8V0X6M6, A0A8V0X6V2, A0A8V0X6V7, A0A8V0X6W6, A0A8V0X726, A0A8V0X770, A0A8V0X7A2, A0A8V0X7R5, A0A8V0X7W4, A0A8V0X809, A0A8V0X847, A0A8V0X869, A0A8V0X875, A0A8V0X887, A0A8V0X8D1, A0A8V0X8E4, A0A8V0X8F7, A0A8V0X8I1, A0A8V0X8J4, A0A8V0X8L7,
A0A8V0X8L8, A0A8V0X8S2, A0A8V0X949, A0A8V0X961, A0A8V0X979, A0A8V0X9A2, A0A8V0X9B9, A0A8V0X9I8, A0A8V0X9R0, A0A8V0X9S8, A0A8V0X9Y0, A0A8V0XAA0, A0A8V0XAA7, A0A8V0XAB7, A0A8V0XAD4, A0A8V0XAE9, A0A8V0XAF5, A0A8V0XAH7, A0A8V0XAK9, A0A8V0XAP7, A0A8V0XAQ8, A0A8V0XAS7, A0A8V0XAT6, A0A8V0XAZ1, A0A8V0XB13,
A0A8V0XB25, A0A8V0XB75, A0A8V0XB84, A0A8V0XBE3, A0A8V0XBG0, A0A8V0XBJ7, A0A8V0XBN1, A0A8V0XBN6, A0A8V0XBP1, A0A8V0XBQ6, A0A8V0XBT8, A0A8V0XC55, A0A8V0XC75, A0A8V0XC86, A0A8V0XC99, A0A8V0XCA4, A0A8V0XCE0, A0A8V0XCG6, A0A8V0XCH8, A0A8V0XCI2, A0A8V0XCM9, A0A8V0XCQ7, A0A8V0XCS6, A0A8V0XCU2, A0A8V0XCU4,
A0A8V0XCX6, A0A8V0XCZ3, A0A8V0XD31, A0A8V0XDG1, A0A8V0XDH8, A0A8V0XDJ3, A0A8V0XDM0, A0A8V0XDP5, A0A8V0XDY8, A0A8V0XEE3, A0A8V0XEE9, A0A8V0XEG9, A0A8V0XEL1, A0A8V0XEU6, A0A8V0XF47, A0A8V0XFA8, A0A8V0XFX9, A0A8V0XG61, A0A8V0XI19, A0A8V0XIY4, A0A8V0XK43, A0A8V0XN35, A0A8V0XN90, A0A8V0XNW2, A0A8V0XRS1,
A0A8V0XTP1, A0A8V0XYZ6, A0A8V0Y409, A0A8V0Y6T1, A0A8V0YCC8, A0A8V0YDX3, A0A8V0YHH6, A0A8V0YNX7, A0A8V0Z084, A0A8V0Z5M2, A0A8V0Z6Z5, A0A8V0Z8Q3, A0A8V0ZGI1, A0A8V0ZH39, A0A8V0ZHM1, A0A8V0ZI59, A0A8V0ZI85, A0A8V0ZIJ3, A0A8V0ZTG3, A0A8V1A410, A0A8V1A8S3, A0A8V1ABB4, A0A8V1ADW6, A0A8V1AG29, A0A8V1AI14,
ABL2, ABR, ACKR3, ACKR4, ACVR1B, ADCY8, ADGRG7, ADM, ADORA1, ADORA2A, ADORA3, ADRA1B, ADRA1D, ADRA2A, ADRA2B, ADRA2C, ADRB1, ADRB3, AFDN, AGTR2, AKAP9, AKT3, ANGPTL3, ANK1, ANK2,
ANK3, ANKDD1A, ANKDD1B, ANKFN1L, APBB1IP, APLN, APLNR, APOB, APP, ARAP2, ARAP3, ARHGAP1, ARHGAP10, ARHGAP11B, ARHGAP12, ARHGAP15, ARHGAP17, ARHGAP18, ARHGAP19, ARHGAP20, ARHGAP20B, ARHGAP21, ARHGAP22, ARHGAP24, ARHGAP25,
ARHGAP26, ARHGAP27, ARHGAP28, ARHGAP29, ARHGAP31, ARHGAP33, ARHGAP33L1, ARHGAP33L3, ARHGAP33L6, ARHGAP35, ARHGAP36, ARHGAP39, ARHGAP39L, ARHGAP40, ARHGAP42, ARHGAP44, ARHGAP45, ARHGAP5, ARHGAP6, ARHGAP8, ARR3, AVPR1A, AVPR1B, AVPR2C, BCR,
BDKRB1, BGLAP, BMP3, BMX, BRAF, BRS3, C1QA, C1QTNF2, C1QTNF5, C1QTNF7, C1QTNF8, C1QTNF9B, C3AR1, C5AR1, C7orf50, CALCA, CARTPT, CCDC3, CCDC88A, CCDC88B, CCK, CCKAR, CCKBR, CCN2, CCR2,
CCR4, CCR5, CCR6, CCR7, CCR8, CCR8L, CCR9, CD274, CD34, CD79B, CD80, CD86, CDKN1B, CELSR3, CFC1, CGA, CHN1, CHRM3, CHRM4, CHRM5, CHRNA2, CHRNA3, CHRNA4, CHRNB2, CHRNB4,
CHRND, CHUK, CLU, CMKLR1, CNP1, CNP3, CNR1, CNR2, COL8A2, COR1, CRADD, CRH, CSF1, CUL3, CUL5, CWF19L1, CX3CR1, CXCR4, CXCR5, CXCR8, CXCRL, CYP51A1, CYSLTR1, CYSLTR2, DAPK1,
DD1CR, DEPDC1B, DGKA, DGKB, DGKD, DGKE, DGKG, DGKH, DGKI, DGKK, DGKQ, DGKZ, DIRAS1, DIRAS2, DLC1, DRD1, DRD2, DRD3, DRD4, DUSP22, E1BVU0, EDARADD, EDNRA, EDNRB, EDNRB2,
EGFR, EPHA10, ERBB2, ERBB3, ERBB4, F2RL1, F2RL2, F2RL3, FADD, FAM132A, FAM13A, FAM13B, FARP2, FAS, FBN1, FBN2, FFAR2L7, FFAR4, FGF12, FGF13, FGF14, FGF18, FGF7, FLT1, FNBP1,
FNBP1L, FSHR, GAB1, GAL, GALR1, GALR1L, GALR2, GALR3, GAS6, GDF3, GDNF, GHRH, GHRL, GHSR, GIP, GJA1, GKAP1, GMIP, GNA11, GNA12, GNA13, GNA14, GNAI1, GNAI2, GNAI3,
GNAL, GNAO1, GNAQ, GNAS, GNAT1, GNAT2, GNAT3, GNAZ, GNB1, GNB3, GNB4, GNB5, GNRH1, GNRHR, GPER1, GPNMB, GPR1, GPR12, GPR132, GPR139, GPR141, GPR142, GPR146, GPR148, GPR149,
GPR15, GPR153, GPR160, GPR161, GPR162, GPR17, GPR171, GPR174, GPR18, GPR182, GPR19, GPR20, GPR21, GPR22, GPR25, GPR26, GPR27, GPR34, GPR37, GPR37L1, GPR4, GPR52, GPR55, GPR6, GPR61,
GPR62, GPR63, GPR65, GPR75, GPR78, GPR82, GPR83, GPR83L, GPR85, GPR87, GR42L6, GRB10, GRB7, GREM1, GRK2, GRK4, GRK5, GRK6, GRK7, GRPR, HCRTR2, HGF, HIF1A, HRAS, HRH1,
HRH2, HRH3, HRH4, HSPA8, HTR1A, HTR1B, HTR1D, HTR1E, HTR1F, HTR2A, HTR2B, HTR2C, HTR4, HTR5A, HTR6, HTR7, HTR7L, IAPP, IGF2, IGFBP5, IGFBP7, IL13, IL16, IL17A, IL17F,
IL18, IL18R1, IL18RAP, IL1R1, IL1RAP, IL1RAPL1, IL1RAPL2, IL1RL2, IL22, IL23A, IL26, IL33R, IL4, IL7, IL8L2, INPP5B, INS, IRAK2, IRAK4, IRS4, ITK, KAZALD1, KNG1, KRAS, LAMA1,
LAMB1, LEP, LGI1, LGR4, LGR5, LITAF, LOC100857541, LOC100858332, LOC100858353, LOC100858457, LOC100858777, LOC100858942, LOC100858944, LOC100859173, LOC101747873, LOC101748451, LOC101748538, LOC101748775, LOC101749378, LOC101749834, LOC101750739, LOC101750836, LOC101751271, LOC101751605, LOC101752158,
LOC107049037, LOC107049066, LOC107049210, LOC107049570, LOC107049761, LOC107049808, LOC107050418, LOC107050724, LOC107051449, LOC107051813, LOC107053361, LOC107054855, LOC107056251, LOC107056257, LOC112530804, LOC112530829, LOC112530840, LOC112530854, LOC112530880, LOC112530888, LOC112531231, LOC112531260, LOC112531842, LOC112533538, LOC112533554,
LOC114977882, LOC121106457, LOC121106487, LOC121106854, LOC121106936, LOC121107666, LOC121107780, LOC121107853, LOC121107931, LOC121107933, LOC121107948, LOC121107965, LOC121107978, LOC121107979, LOC121107983, LOC121107989, LOC121107996, LOC121107999, LOC121108000, LOC121108003, LOC121108014, LOC121108017, LOC121108021, LOC121108026, LOC121108041,
LOC121108045, LOC121108048, LOC121108709, LOC121112323, LOC121112367, LOC121112377, LOC121112379, LOC121112380, LOC121112382, LOC121112390, LOC121112396, LOC121112397, LOC121112398, LOC121112401, LOC121112410, LOC121112730, LOC121112761, LOC121112765, LOC121112771, LOC121113271, LOC124416959, LOC124416961, LOC378902, LOC396365, LOC415616,
LOC416197, LOC417291, LOC419080, LOC422147, LOC422929, LOC427545, LOC427665, LOC427799, LOC427948, LOC428119, LOC428144, LOC428525, LOC428816, LOC429032, LOC429721, LOC429798, LOC430746, LOC431250, LOC768958, LOC769317, LOC769726, LOC770277, LOC771085, LOC776507, LPAR1,
LPAR2, LPAR3, LPAR4, LPAR5, LPAR6, LRPAP1, LRRC27, LRRK2, LSP1P1, MAP2K5, MAP3K7, MAPK4, MC1R, MC2R, MC3R, MC4R, MC5R, MCHR1, MCHR2, MDK, MFHAS1, MIF, MLN, MLNR, MMRN1,
MMRN2, MRAS, MRGPRH, MRPS26, MTNR1B, MYD88, MYO18B, MYO9A, MYO9B, NAMPTP1, NBL1, NFKB1, NFKB2, NGFR, NLK, NLRP1L, NMBR, NPBWR1, NPBWR2, NPFF, NPFFR1, NPFFR2, NPSR1, NPY1R, NPY4R2,
NPY5R, NPY6R, NPY7R, NRAS, NRG2, NTSR1, NXNL1, OCRL, OLFR6, OPHN1, OPN1LW, OPN2SW, OPN3, OPN4, OPN4-1, OPN5, OPN5L1, OPN5L2, OPNP, OPNVA, OPRD1, OPRK1, OPRL1, OPRM1, OR1052,
OR10A7, OR14J1L67, OR4S2, OR51M1, OR52B2, OR52B2L, OR52L1, OR52R1, OR5AP2, OR5AS1, OR5I1, OR8U1, OR9Q1, OSGIN1, OSGIN2, OXGR1, OXGR1L, OXTR, P2RX4, P2RY12, P2RY13, P2RY14, P2RY2, P2RY4, PCNT,
PDCD1LG2, PDE10A, PDE11A, PDE1A, PDE1B, PDE3A, PDE3B, PDE4B, PDE4C, PDE4D, PDE5A, PDE6B, PDE6C, PDE7A, PDE7B, PDE8A, PDE8B, PDE9A, PDGFA, PDGFB, PDGFRB, PEX11A, PIBPPDD4L, PIK3AP1, PIK3R1,
PIK3R2, PIK3R3, PKN2, PKN3, PLCB1, PLCB2, PLCB4, PLCD1, PLCD3, PLCD4, PLCE1, PLCG1, PLCG1L, PLCG2, PLCH1, PLCH2, PLCL1, PLCL2, PLCXD2, PLCXD3, PLCZ1, PLEKHH3, PMCH, PPARA, PPARD,
PPP1R12A, PPP1R12B, PPP1R1A, PPP1R1B, PPP1R1C, PPP2R5A, PPP2R5C, PPP2R5D, PPP2R5E, PREX2, PRKCD, PRKCE, PRKCQ, PRL2, PRLH, PRLHL, PRLHR, PRLHR2, PRLHRL, PROKR1, PTAFR, PTCH1, PTGER2, PTGER3, PTGER4,
PTGFR, PTN, PYY, QRFPR, RABEP1, RACGAP1, RADIL, RAF1, RALA, RALB, RALBP1, RANGAP1, RAP1A, RAP1B, RAP2A, RAP2B, RAPGEF2, RAPGEF6, RAPH1, RASSF1, RASSF10, RASSF7, RASSF8, RASSF9, RGL1,
RGL2, RGL4, RGR, RGS1, RGS12, RGS14, RHO, RHPN1, RHPN2, RIN2, RIN3, RIPK1, RIT1, RIT2, RLN3, RNP, ROCK1, ROCK2, ROR2, RPS6KB1, RRAS, RRH, RSU1, RTKN, RTKN2,
RXFP1, RXFP2, RXFP3, S1PR1, S1PR2, S1PR3, S1PR4, SAG, SARM1, SAV1, SCT, SH2B1, SH2B3, SH3BP1, SH3BP2, SHB, SHF, SIGIRR, SLIT2, SNX17, SNX27, SOX8, SOX9, SPARCL1, SPX,
SRGAP1, SRGAP2, SRGAP3, SST1, SST7, SSTR1, SSTR2, SSTR3, SSTR4, SSTR5, STARD13, STARD8, STAT1, STAT2, STAT3, STAT4, STAT5A, STAT6, STC1, STC2, STK3, STK39, STK4, STUB1, SUCNR1,
SUFU, SYDE1, TAAR1, TAAR2, TACR1, TACR2, TACR3, TAFA3, TAFA4, TAGAP, TBXA2R, TENM1, TENM2, TENM3, TENM4, TGFBRAP1, THOC1, TIAM1, TIAM2, TICAM1, TIFA, TIRAP, TLR15, TLR16, TLR17,
TLR21, TLR2A, TLR2B, TLR3, TLR4, TLR5, TLR7, TMEM116, TNFRSF10B, TNFRSF11B, TNFRSF1A, TNFRSF21, TNFRSF25, TNFSF13B, TNFSF15, TNFSF8, TNK2, TP53BP2, TRADD, TRAF1, TRAF2, TRAF3, TRAF5, TRAF6, TRHR,
TSHR, TYK2, UCN3, UNC5A, UNC5B, UNC5C, UNC5D, UTS2R, UTS2RL1, VAV2, VEGFD, WNK1, WNK4, XCR1

Genes annotated directly: involved in, IEA; IBA (9):
- RASSF5 (Ras association domain family member 5)
- RASSF2 (Ras association domain family member 2)
- RASSF3 (Ras association domain family member 3)
- CTGFL (connective tissue growth factor-like)
- CCN3 (cellular communication network factor 3)
- CYR61 (cysteine rich angiogenic inducer 61)
- RASSF6 (Ras association domain family member 6)
- WISP2 (WNT1 inducible signaling pathway protein 2)
- WISP1 (WNT1 inducible signaling pathway protein 1)

Genes annotated directly: involved in, IBA (258):
A0A8V0X2K2, A0A8V0X4S3, A0A8V0X4X5, A0A8V0X4Z1, A0A8V0X546, A0A8V0X6M9, A0A8V0X714, A0A8V0X752, A0A8V0X777, A0A8V0XG42, A0A8V0XGJ2, A0A8V0XGL5, A0A8V0XGV9, A0A8V0XHN4, A0A8V0XIC5, A0A8V0XIN9, A0A8V0XJ88, A0A8V0XJJ2, A0A8V0XKI9, A0A8V0XKN6, A0A8V0XKU8, A0A8V0XL17, A0A8V0XLQ5, A0A8V0XM12, A0A8V0XM44,
A0A8V0XMI8, A0A8V0XMS2, A0A8V0XMU8, A0A8V0XMW1, A0A8V0XN96, A0A8V0XND3, A0A8V0XNK9, A0A8V0XNQ8, A0A8V0XNV4, A0A8V0XNY1, A0A8V0XNY5, A0A8V0XP72, A0A8V0XQB0, A0A8V0XQE7, A0A8V0XQJ5, A0A8V0XQP1, A0A8V0XQQ7, A0A8V0XQT2, A0A8V0XQY5, A0A8V0XR74, A0A8V0XRC3, A0A8V0XRZ0, A0A8V0XS09, A0A8V0XS59, A0A8V0XS98,
A0A8V0XSB1, A0A8V0XSI1, A0A8V0XSW7, A0A8V0XU54, A0A8V0XUP6, A0A8V0XVF3, A0A8V0XVX2, A0A8V0XW37, A0A8V0ZR07, A0A8V1ALH1, ADGRL2, AGRN, AKAP12, ANGPT4, ANXA1, CAMK1, CAMK1G, CAMK4L, CARD10, CARD9, CASKIN1, CASKIN2, CBL, CBLB, CD2,
CD244, CD300LG, CD48, CDC42, CDK2, CDK3, CDK6, CHIR-IG1-5, CHIR1AB14, CHIR1AB17, CHIR1AB18, CHIR1AB2, CHIR1AB22, CHIR1B1, CHIR2A13, CHIR2AB2, CHIR2AB3, CHIR2AB4, CHIR3A1, CHIR3A3, CHIR3A4, CHIR3B1, CHIR3B10, CHIR3B14, CHIR3B3,
CHIR3B5, CHIR3B7, CHIR3B8, CHIR4AB1, CHIR6A5, CHIR6A6, CHIR6A8, CHIR6B1, CHIR6B2, CHIRL11, CHIRL12, CHIRL15, CHIRL2, CNTNAP1, CNTNAP2, CNTNAP4, CNTNAP5, COMMD4, COMMD6, COMMD8, CSNK1A1, CSNK1D, CSNK1E, CSNK1G1, CSNK1G2,
CSPG4B, DAPK3, DUSP1, DUSP10, DUSP15, DUSP16, DUSP22AL, DUSP4, DUSP5, DUSP8, EGFLAM, FAM3B, FAM3C, FAM3D, FAM83D, GAB2, GAB3, GLDN, GRAP2, GRAPL, GRASP, GRB2, IGSF1, ILK, IMPA2,
KLRM1, KRABZFP, KREMEN1, LMBR1, LOC100857714, LOC100858919, LOC101750908, LOC107056274, LOC121108657, LOC396098, MAGI1, MAGI3, MAP3K9, MLK4, MOB2, MOB3A, MOB3B, MOB3C, MOS, MVP, MYLK2, MYLK3, MYLK4, MYLKSML, MYOC,
NDRG1, NDRG4, NPR3, NRXN1, NRXN3, OLFM1, OLFM2, OLFM3, OLFM4, OLFML1, OLFML2A, OLFML2B, OLFML3, OSTF1, PDPN, PHKG1, PIGR, PLPP2, PLPPR1, PLPPR3, PLPPR4, PLPPR5, PP2D1, PPM1E, PPM1F,
PPM1G, PPM1L, PRKAB1, PRKACA, PRKG2, PTPN5, PTPN7, PTPN9, PTPRA, PTPRC, PTPRD, PTPRE, PTPRG, PTPRR, PTPRS, PTPRT, PTPRZ1, RAC2, RASD1, REG4A, RHOBTB1, RHOC, RHOD, RHOG2, RHOH,
RHOJ, RHOQ, RHOU, RHOV, RND2, RND3, SACK1B, SACK1F, SACK1H, SAMD15, SFN, SLA2, SLAMF1, SLAMF8, STK11, TAB1, TCP11, TCP11L1, TCP11X2, TM2D2, TM2D3, TOM1, TSPEAR, TTBK1, TTBK2,
VRK1, VRK2, VRK3, YWHAB, YWHAE, YWHAG, YWHAH, YWHAQ

Genes annotated directly: involved in, IBA; IEA (8):
CARD11, POMC, PTPRK, LRRK1, TOM1L1, YWHAZ, TOM1L2, LMBR1L
